Organism: Homo sapiens
Source: LncTarD

Positively regulated targets (1):
- TP53 (tumor protein p53): Colorectal cancer, ceRNA(miR-219c-3p), cell proliferation(+);cell migration(+); PMID 32744690

Regulator (lncRNA or gene): ADIPOQ (adiponectin, C1Q and collagen domain containing)
